Organism: Homo sapiens
Source: ChEA3 tissue library, pancreas
Content: genes co-expressed with the factor in samples of this tissue

Co-expressed genes (300):
RAB8B, MYCT1, FAM13B, PRKCQ, PCMTD1, MIER1, CYRIA, IPCEF1, WIPF1, MORC3, PLEK, UBE2Q2, BIN2, FLI1, BTK, PIP4K2A, PRKCB, ZCCHC2, WDR44, MBNL1, SUSD1, JAK2, CELF2, FYB1, BANK1,
MEF2C, DAB2, ANO2, MTURN, LYN, SH3BGRL2, RAP1B, IRAG2, TLK1, AC013264.1, BCL2, FYN, NFE2, SLFN14, STX11, PIK3CG, PCGF5, LRRK2, MBD2, TIPE2, CD86, GIMAP8, ACER2, L3MBTL3, LCP2,
RHBDD1, MPP7, CST7, BTLA, RP11-206L10.8, PSTPIP2, CDC42SE2, HECA, RAB37, APBB1IP, SHOC2, CD300A, BMP2K, CD244, DAPP1, LY86, SNAP23, SAMSN1, STAP1, CYTIP, STON1-GTF2A1L, CNST, TMEM71, RIOK3, KLRB1,
BTNL10P, XK, GAPT, CYBB, ZEB2, TUBB1, TRIM58, TRGC2, CYFIP2, CLEC12A, TFEC, BBOF1, STON2, RIT1, FRMD3, SLC9A9, MAN1A2, SNN, GGTA1P, NCOA4, C1orf162, NRGN, MAX, GIMAP6, SCLT1,
APLF, GRAP2, ARHGDIB, EFHC2, OR2W3, LRCH1, KIF2A, SH3BGRL, AL078584.1, TASL, VAV3, SH2D1A, CALHM6, PIK3R1, FCER1G, FCHO2, CX3CR1, DNM3, P2RY10, CMTM2, XXBAC-BCX360G3.2, XXBAC-BPG554J19.2, P2RY12, GIMAP7, MMD,
CD300LB, EPB41, SGMS1, MYL4, ARHGEF6, KLHDC1, RGS18, KLF3, FASLG, CAVIN2, ABI1, KAT6A, CDYL, F13A1, PYHIN1, MEOX2, DOCK8, YY1AP1, SPIC, FGL2, RAB8A, ADGRE1, GPR174, GLCE, AP1S2,
PF4, AKAP19, GFI1B, TRAT1, SMAP2, SPX, CASP5, ARHGAP6, TNFSF8, CD48, IKZF1, CEACAM21, FAM117B, MBNL3, EIF4E3, ARHGAP25, CXCR2P1, AIF1, PPBP, ERG, GZMA, SLAIN2, MNDA, DOK2, CNOT6L,
PCYT1B, GIMAP4, FLACC1, CTD-3092A11.3, GIMAP5, DDX11L9, DOCK2, RHOBTB1, NCF1B, MAPRE2, JARID2, CCR1, GMPR, H2AC6, CD40LG, GPR65, EVI2B, TRAF3IP3, EHD3, PRKAR2B, SNX20, NIN, ACRBP, TBX21, RP11-632K20.7,
H4C13, MAP3K7CL, IL18RAP, YPEL5, MAP3K1, CCL5, STK39, H3C10, CXCR1, TRGV7, ENKUR, BEND2, MED12L, EGF, FAM107A, MPEG1, PDE5A, TAGAP, TUT7, TXK, ATP8B4, MKRN1, NCF2, LIMS1, MFAP3L,
CD226, ELOVL7, PTCRA, CD247, TRPC6, GAB3, KCNA3, LGALSL, SEMA4D, HACD4, CARD6, RIPOR2, GZMB, DENND1B, NKG7, GVINP1, PADI4, JAML, CD52, ITGB3, IRF8, PLEKHO1, LCP1, CLEC1B, TUBA8,
RRM2P3, PTPN22, KLF12, RGS6, EPSTI1, H2BC7, FAM30C, H2BC9, UBASH3A, GMFG, RASSF2, TMSB4XP1, AQP9, TAL1, DTHD1, GIMAP2, STX7, H2AC8, PPP1R16B, TNIK, NFATC2, TMEM140, TLR5, PTP4A2P2, UIMC1,
GP9, LPL, C19orf38, GIT2, GZMH, PZP2P, TPTE2P5, FCRL6, AC093642.5, AC006116.27, CD5L, CTSW, IRF2, PKHD1L1, KLF1, FCGR3B, NT5C3A, DOK6, RP3-370M22.8, PPP3R1, TRAC, MTMR10, SP140, ARHGAP18, EVI2A

Transcription factor: ELF1 (E74 like ETS transcription factor 1)
